# CD8+ T cell, Peripheral blood, Bladder Cancer

Organism: Homo sapiens
Source: CellMarker 2.0
Tissue: Peripheral blood
Condition: Bladder Cancer

Marker genes (1):
- CD8A (CD8 subunit alpha): reported as CD8; experiment (PMID 33584702)

Cell Ontology: CL:0000625
Papers: Immunological Hallmarks for Clinical Response to BCG in Bladder Cancer. Frontiers in immunology 2021 (PMID 33584702)
